Organism: Homo sapiens
Source: DSigDB
Evidence: kinase inhibitor profiling, Roche panel

Targets (2):
- CHEK1 (checkpoint kinase 1): Ki 5.01187 nM
- RPS6KA3 (ribosomal protein S6 kinase A3): Ki 7.94328 nM

Compound: Kinome_2916
